X-linked intellectual disability-psychosis-macroorchidism syndrome
Homo sapiens, Orphanet rare diseases and associated genes

An X-linked syndromic intellectual disability characterized by developmental delay, variable degree of intellectual disability, speech delay or absent speech, pyramidal signs, tremor, macroorchidism and variable mood and behavior problems, including psychosis and autistic-like behavior. Males are predominantly affected, some females show lower cognitive abilities.

Identifier: ORPHA:3077
Parent terms: is a Rare syndromic intellectual disability without multiple congenital anomalies/dysmorphic syndrome

Associated genes (1):
- MECP2 (methyl-CpG binding protein 2): disease-causing germline mutation(s), PMID:11885030
